spermatid development
Homo sapiens, Gene Ontology annotations

The process whose specific outcome is the progression of a spermatid over time, from its formation to the mature structure.

Identifier: GO:0007286
Synonyms: spermatid cell development; spermiogenesis
Parent terms: is a germ cell development; part of spermatid differentiation
Child terms with annotated genes: acrosome assembly (29); spermatid nucleus differentiation (20); sperm individualization (3); sperm capacitation (31); sperm flagellum assembly (51); manchette assembly (9); manchette disassembly (1); intramanchette transport (1)
Aspect: biological process
Evidence codes: IBA biological aspect of ancestor; IDA direct assay; IEA electronic annotation; IMP mutant phenotype; ISS sequence or structural similarity; NAS non-traceable author statement; TAS traceable author statement

Genes annotated directly (27):
- CEP57 (centrosomal protein 57): involved in, IEA; ISS PMID:12954732
- SPINK2 (serine peptidase inhibitor Kazal type 2): involved in, IMP PMID:28554943; IEA; IBA
- DPY19L2 (dpy-19 like 2): involved in, IMP PMID:21397063; IMP PMID:21397064; IBA
- TNP1 (transition protein 1): involved in, IDA PMID:12743712
- ING2 (inhibitor of growth family member 2): involved in, IEA; ISS PMID:21124965
- GALNTL5 (polypeptide N-acetylgalactosaminyltransferase like 5): involved in, IMP PMID:24398516; IBA; IEA
- DNAH12 (dynein axonemal heavy chain 12): involved in, IMP PMID:40146200
- TUBG1 (tubulin gamma 1): involved in, IDA PMID:38870534; IEA
- CCDC62 (coiled-coil domain containing 62): involved in, IMP PMID:31985809; IEA
- SEPTIN14 (septin 14): involved in, IMP PMID:33228246
- EIF4G3 (eukaryotic translation initiation factor 4 gamma 3): involved in, ISS PMID:35951695
- PIWIL1 (piwi like RNA-mediated gene silencing 1): involved in, IMP PMID:28552346; ISS; IEA
- SPANXB1 (SPANX family member B1): involved in, NAS PMID:10906052
- OSBP2 (oxysterol binding protein 2): acts upstream of or within, ISS
- CCDC146 (coiled-coil domain containing 146): involved in, IMP PMID:38441556; ISS; IEA
- SEPTIN12 (septin 12): involved in, IMP PMID:38870534; ISS; IEA
- NME5 (NME/NM23 family member 5): involved in, IMP PMID:32185794; ISS; IEA
- FXR1 (FMR1 autosomal homolog 1): involved in, ISS; IEA; ISS PMID:35951695
- EPC1 (enhancer of polycomb 1): involved in, IMP PMID:28694333
- ADGB (androglobin): involved in, IBA; IEA
- ADGRG2 (adhesion G protein-coupled receptor G2): involved in, IDA PMID:29393851
- PRM2 (protamine 2): involved in, IEA; IBA
- TTC21A (tetratricopeptide repeat domain 21A): involved in, IMP PMID:30929735; IBA
- SUN5 (Sad1 and UNC84 domain containing 5): involved in, IMP PMID:38870534; ISS
- IQCN (IQ motif containing N): involved in, IMP PMID:36321563; IEA
- HSPA2 (heat shock protein family A (Hsp70) member 2): involved in, TAS PMID:8622925
- SPACDR (sperm acrosome developmental regulator): involved in, IMP PMID:31985809

Genes annotated directly: involved in, ISS; IEA (19):
ACRBP, ACTL7A, ADAD2, CCDC159, CCDC178, CCDC181, CCIN, DDX25, FAM170A, FNDC8, KAT5, MEIOC, NECTIN2, PDCL2, PLD6, SOX30, SPATA16, TDRD5, YTHDC2

Genes annotated directly: involved in, IBA (13):
SEC23IP FAM9B RIMBP3B FAM9A DPY19L2P2 TSSK6 SYCP3 FNDC3A RIMBP3C RIMBP3 RSPH1 FAM9C ZMYND15

Genes annotated directly: involved in, IEA (10):
ADCY10, DHH, DYNLL1, GLI1, PTCH1, SBF1, SMARCA2, SUFU, TSSK4, TUBA8

Genes annotated directly: involved in, ISS; IBA; IEA (6):
- CCDC42 (coiled-coil domain containing 42)
- CDYL (chromodomain Y like)
- RFX2 (regulatory factor X2)
- TSSK1B (testis specific serine kinase 1B)
- TSSK2 (testis specific serine kinase 2)
- TSSK3 (testis specific serine kinase 3)

Genes annotated directly: involved in, ISS (8):
CIB1, ARMC3, CCDC63, KLC3, BBS4, DRC9, JAM2, MKKS

Further genes annotated to more specific terms (112):
- PRKACA (protein kinase cAMP-activated catalytic subunit alpha)
- SEMG1 (semenogelin 1)
- TPGS1 (tubulin polyglutamylase complex subunit 1)
- ROPN1B (rhophilin associated tail protein 1B)
- AGFG1 (ArfGAP with FG repeats 1)
- BBOF1 (basal body orientation factor 1)
- TTLL5 (tubulin tyrosine ligase like 5)
- SLC9A8 (solute carrier family 9 member A8)
- VDAC3 (voltage dependent anion channel 3)
- CEP131 (centrosomal protein 131)
- MYCBPAP (MYCBP associated protein)
- CFAP47 (cilia and flagella associated protein 47)
- MNS1 (meiosis specific nuclear structural 1)
- SPEM1 (spermatid maturation 1)
- ARMC12 (armadillo repeat containing 12)
- CATSPER1 (cation channel sperm associated 1)
- CCDC38 (coiled-coil domain containing 38)
- TMPRSS12 (transmembrane serine protease 12)
- KNL1 (kinetochore scaffold 1)
- CCDC136 (coiled-coil domain containing 136)
- SPACA1 (sperm acrosome associated 1)
- CABYR (calcium binding tyrosine phosphorylation regulated)
- SLC26A3 (solute carrier family 26 member 3)
- CATSPERH (catsper channel auxiliary subunit eta)
- CFAP61 (cilia and flagella associated protein 61)
- BRDT (bromodomain testis associated)
- CFAP43 (cilia and flagella associated protein 43)
- CFTR (CF transmembrane conductance regulator)
- TTLL1 (TTL family tubulin polyglutamylase complex subunit L1)
- PFN4 (profilin family member 4)
- TNP2 (transition protein 2)
- PYGO1 (pygopus family PHD finger 1)
- DNHD1 (dynein heavy chain domain 1)
- AXDND1 (axonemal dynein light chain domain containing 1)
- YIF1B (Yip1 interacting factor homolog B, membrane trafficking protein)
- CFAP206 (cilia and flagella associated protein 206)
- ZPBP2 (zona pellucida binding protein 2)
- CATSPERT (catsper channel auxiliary subunit tau)
- SPEF2 (sperm flagellar and cilia associated 2)
- AGFG2 (ArfGAP with FG repeats 2)
- EFCAB9 (EF-hand calcium binding domain 9)
- PCSK4 (proprotein convertase subtilisin/kexin type 4)
- GK2 (glycerol kinase 2)
- CFAP44 (cilia and flagella associated protein 44)
- IFT81 (intraflagellar transport 81)
- STK33 (serine/threonine kinase 33)
- IZUMO3 (IZUMO family member 3)
- DEFB1 (defensin beta 1)
- ARMC2 (armadillo repeat containing 2)
- ROPN1 (rhophilin associated tail protein 1)
- CATSPERZ (catsper channel auxiliary subunit zeta)
- CATSPERG (catsper channel auxiliary subunit gamma)
- CYLC1 (cylicin 1)
- ROPN1L (rhophilin associated tail protein 1 like)
- LRRC46 (leucine rich repeat containing 46)
- GARIN1B (golgi associated RAB2 interactor 1B)
- CFAP20 (cilia and flagella associated protein 20)
- SPAG17 (sperm associated antigen 17)
- CFAP58 (cilia and flagella associated protein 58)
- CFAP65 (cilia and flagella associated protein 65)
- DNAH3 (dynein axonemal heavy chain 3)
- PRM1 (protamine 1)
- CFAP69 (cilia and flagella associated protein 69)
- SPEM3 (SPEM family member 3)
- SELENOF (selenoprotein F)
- CCR6 (C-C motif chemokine receptor 6)
- BSPH1 (binder of sperm protein homolog 1)
- CFAP157 (cilia and flagella associated protein 157)
- DNAH1 (dynein axonemal heavy chain 1)
- GARIN1A (golgi associated RAB2 interactor 1A)
- PSME4 (proteasome activator subunit 4)
- DNAH7 (dynein axonemal heavy chain 7)
- ZPBP (zona pellucida binding protein)
- NSUN7 (NOP2/Sun RNA methyltransferase family member 7)
- CFAP53 (cilia and flagella associated protein 53)
- SPPL2C (signal peptide peptidase like 2C)
- CHN2 (chimerin 2)
- BBS2 (Bardet-Biedl syndrome 2)
- TTC12 (tetratricopeptide repeat domain 12)
- ABHD2 (abhydrolase domain containing 2, acylglycerol lipase)
- CATSPERD (catsper channel auxiliary subunit delta)
- ELSPBP1 (epididymal sperm binding protein 1)
- CATSPER3 (cation channel sperm associated 3)
- DNALI1 (dynein axonemal light intermediate chain 1)
- SRPK1 (SRSF protein kinase 1)
- CFAP54 (cilia and flagella associated protein 54)
- DZIP1 (DAZ interacting zinc finger protein 1)
- CFAP97D1 (CFAP97 domain containing 1)
- CEP128 (centrosomal protein 128)
- CATSPERB (catsper channel auxiliary subunit beta)
- SLC26A6 (solute carrier family 26 member 6)
- FSIP2 (fibrous sheath interacting protein 2)
- TBC1D21 (TBC1 domain family member 21)
- CHD5 (chromodomain helicase DNA binding protein 5)
- H1-7 (H1.7 linker histone)
- RSPH6A (radial spoke head 6 homolog A)
- MEIG1 (meiosis/spermiogenesis associated 1)
- H2BC1 (H2B clustered histone 1)
- ZMYND12 (zinc finger MYND-type containing 12)
- DRC7 (dynein regulatory complex subunit 7)
- PLN (phospholamban)
- ACTL9 (actin like 9)
- CATSPER4 (cation channel sperm associated 4)
- SEMG2 (semenogelin 2)
- RNF8 (ring finger protein 8)
- CATSPER2 (cation channel sperm associated 2)
- IQCF1 (IQ motif containing F1)
- CATSPERE (catsper channel auxiliary subunit epsilon)
- CCER1 (coiled-coil glutamate rich protein 1)
- VPS13B (vacuolar protein sorting 13 homolog B)
- CATSPERQ (catsper channel auxiliary subunit theta)
- PAFAH1B1 (platelet activating factor acetylhydrolase 1b regulatory subunit 1)
